NUDCD3 (Homo sapiens): relations recorded in curated interaction databases

NUDCD3 interacts with AAAS (IntAct) [PMID 25036637]; ACTR1A (BioGRID) [PMID 34079125]; ACTR2 (BioGRID) [PMID 34079125]; ACTR3 (BioGRID) [PMID 34079125]; AGBL4 (BioGRID) [PMID 36674791]; AKAP1 (BioGRID) [PMID 32877691, 34079125]; ALK (IntAct/BioGRID) [PMID 35384245]; ANAPC2 (BioGRID) [PMID 34079125]; BAG2 (IntAct) [PMID 25036637]; BBS1 (IntAct) [PMID 25036637]; CALCR (IntAct) [PMID 25036637]; CARM1 (IntAct/BioGRID) [PMID 25036637]; CCDC6 (BioGRID) [PMID 35384245]; CCIN (BioGRID) [PMID 33961781]; CCNDBP1 (BioGRID) [PMID 25416956]; CDK10 (IntAct) [PMID 25036637]; CEP104 (IntAct/BioGRID) [PMID 26638075]; CFAP52 (IntAct) [PMID 25036637]; CFLAR (IntAct) [PMID 25036637]; CFTR (IntAct) [PMID 36012204]; CLCN2 (IntAct) [PMID 25036637]; CLEC11A (BioGRID) [PMID 33961781]; CNOT9 (BioGRID) [PMID 22939629]; CRAT (IntAct) [PMID 25036637]; CTCFL (IntAct) [PMID 25036637].
NUDCD3 interacts with CUL3 (IntAct/BioGRID) [PMID 21145461, 28514442, 33961781, 35563538]; DCAF6 (BioGRID) [PMID 37689310]; DCUN1D1 (IntAct/BioGRID) [PMID 21145461]; DDB1 (IntAct) [PMID 25036637]; DET1 (IntAct/BioGRID) [PMID 25036637, 37689310]; DHFR2 (BioGRID) [PMID 34079125]; DIRAS3 (BioGRID) [PMID 34079125]; DNAJA1 (BioGRID) [PMID 33957083]; DNAJC21 (BioGRID) [PMID 33957083]; DNM3 (IntAct) [PMID 25036637]; DYNC1H1 (BioGRID) [PMID 35831314]; DYNC1I2 (BioGRID) [PMID 34079125]; DYNC1LI1 (BioGRID) [PMID 35831314]; DYNLL1 (BioGRID) [PMID 35831314]; DYNLT1 (BioGRID) [PMID 35831314]; DYNLT3 (BioGRID) [PMID 35831314]; EGFR (IntAct) [PMID 25036637]; EIF2AK4 (IntAct) [PMID 25036637]; EIF6 (BioGRID) [PMID 34079125]; EIPR1 (IntAct) [PMID 25036637]; ENC1 (IntAct/BioGRID) [PMID 25036637, 28514442, 33961781]; EPHA8 (IntAct/BioGRID) [PMID 35384245]; ERBB2 (IntAct) [PMID 25036637]; ERCC2 (IntAct) [PMID 25036637]; EVC2 (IntAct/BioGRID) [PMID 26638075].
NUDCD3 interacts with FAM120C (BioGRID) [PMID 29395067]; FAM136A (IntAct/BioGRID) [PMID 25036637]; FBH1 (IntAct) [PMID 25036637]; FBXO24 (IntAct) [PMID 25036637]; FBXW5 (BioGRID) [PMID 37689310]; FGFR3 (IntAct/BioGRID) [PMID 35384245]; FKBP4 (IntAct) [PMID 25036637]; FKBP5 (IntAct/BioGRID) [PMID 25036637, 28363942, 35271311]; FKBP8 (IntAct) [PMID 25036637]; FLT4 (IntAct/BioGRID) [PMID 35384245]; GAN (IntAct/BioGRID) [PMID 25036637, 28514442, 33961781]; GLE1 (BioGRID) [PMID 29395067]; GNAZ (IntAct) [PMID 25036637]; GNB1 (IntAct) [PMID 25036637]; GNB2 (IntAct/BioGRID) [PMID 25036637, 37689310]; GTF3C5 (IntAct) [PMID 25036637]; HCFC1 (IntAct/BioGRID) [PMID 25036637]; HCFC2 (IntAct/BioGRID) [PMID 25036637, 28514442, 33961781]; HDAC6 (IntAct) [PMID 25036637]; HK2 (BioGRID) [PMID 22939629]; HNF4A (BIND) [PMID 14988562]; HNRNPL (BioGRID) [PMID 28611215]; HSD3B7 (BioGRID) [PMID 34079125]; HSP90AA1 (IntAct/BioGRID) [PMID 19875381]; HSPA8 (BioGRID) [PMID 32687490].
NUDCD3 interacts with IFT122 (IntAct) [PMID 25036637]; IRS4 (IntAct) [PMID 25036637]; KBTBD4 (IntAct/BioGRID) [PMID 28514442, 33417871, 33961781, 35379950]; KBTBD6 (IntAct/BioGRID) [PMID 25036637]; KDM1A (BioGRID) [PMID 34079125]; KEAP1 (IntAct) [PMID 25036637]; KLHDC1 (IntAct) [PMID 25036637]; KLHDC10 (IntAct/BioGRID) [PMID 20562859, 25036637]; KLHDC2 (IntAct/BioGRID) [PMID 25036637, 28514442, 33961781]; KLHDC3 (IntAct/BioGRID) [PMID 26186194, 28514442, 33961781]; KLHDC7B (IntAct) [PMID 25036637]; KLHDC8A (IntAct/BioGRID) [PMID 25036637, 28514442, 33961781]; KLHL1 (IntAct/BioGRID) [PMID 25036637, 33961781]; KLHL10 (IntAct) [PMID 25036637]; KLHL11 (IntAct) [PMID 25036637]; KLHL12 (IntAct/BioGRID) [PMID 27716508, 30190310]; KLHL13 (IntAct/BioGRID) [PMID 19615732]; KLHL14 (IntAct/BioGRID) [PMID 26186194, 28514442, 33961781]; KLHL15 (IntAct/BioGRID) [PMID 25036637, 33961781]; KLHL18 (IntAct/BioGRID) [PMID 26186194, 28514442, 33961781]; KLHL2 (BioGRID) [PMID 33961781]; KLHL20 (IntAct/BioGRID) [PMID 26186194, 28514442, 33961781]; KLHL22 (IntAct/BioGRID) [PMID 25036637, 28514442, 33961781]; KLHL23 (IntAct/BioGRID) [PMID 25036637, 33961781]; KLHL25 (IntAct) [PMID 25036637].
NUDCD3 interacts with KLHL26 (IntAct/BioGRID) [PMID 25036637, 33961781]; KLHL28 (IntAct/BioGRID) [PMID 28514442, 33961781]; KLHL29 (IntAct/BioGRID) [PMID 25036637, 28514442, 33961781]; KLHL3 (BioGRID) [PMID 33961781]; KLHL32 (IntAct) [PMID 25036637]; KLHL33 (IntAct) [PMID 25036637]; KLHL34 (IntAct) [PMID 25036637]; KLHL35 (IntAct) [PMID 25036637]; KLHL36 (IntAct) [PMID 25036637]; KLHL38 (IntAct) [PMID 25036637]; KLHL4 (IntAct) [PMID 25036637]; KLHL6 (IntAct/BioGRID) [PMID 25036637, 28514442, 33961781]; KLHL9 (IntAct/BioGRID) [PMID 25036637, 33961781]; KRTAP10-3 (BioGRID) [PMID 25416956]; KRTAP10-7 (BioGRID) [PMID 25416956]; LAMTOR1 (BioGRID) [PMID 34079125]; LCK (BioGRID) [PMID 34079125]; LCMT2 (BioGRID) [PMID 33961781]; LMAN1 (BioGRID) [PMID 34079125]; LNPK (BioGRID) [PMID 27716508]; LTK (IntAct/BioGRID) [PMID 35384245]; MAD1L1 (BioGRID) [PMID 35831314]; MCM5 (IntAct) [PMID 25036637]; MCM7 (IntAct) [PMID 25036637]; MFN2 (BioGRID) [PMID 32877691].
NUDCD3 interacts with MKS1 (IntAct/BioGRID) [PMID 26638075]; MLF1 (IntAct) [PMID 25036637]; MOS (IntAct) [PMID 25036637]; MTCH1 (BioGRID) [PMID 32877691]; MTCH2 (BioGRID) [PMID 32877691]; NAA40 (BioGRID) [PMID 33916271]; NAE1 (BioGRID) [PMID 26344197]; NAT10 (IntAct) [PMID 25036637]; NEK8 (IntAct/BioGRID) [PMID 26638075]; NHLRC1 (IntAct) [PMID 25036637]; NISCH (IntAct) [PMID 25036637]; NLRP12 (IntAct) [PMID 25036637]; NOD1 (IntAct) [PMID 25036637]; NPHP1 (IntAct/BioGRID) [PMID 26638075]; NPHP4 (IntAct/BioGRID) [PMID 26638075]; NTRK1 (IntAct/BioGRID) [PMID 35384245]; NUP205 (BioGRID) [PMID 22863883]; OFD1 (IntAct/BioGRID) [PMID 26638075]; OGA (IntAct) [PMID 25036637]; OTUD4 (BioGRID) [PMID 29395067]; PAFAH1B1 (IntAct/DIP/BioGRID) [PMID 16754861]; PARP1 (IntAct/BioGRID) [PMID 30021884]; PCM1 (BioGRID) [PMID 35384245]; PEF1 (BioGRID) [PMID 27716508, 33961781]; PHF8 (BioGRID) [PMID 33961781].
NUDCD3 interacts with PHLPP1 (IntAct/BioGRID) [PMID 27880917]; PIWIL1 (IntAct) [PMID 25036637]; PIWIL4 (IntAct) [PMID 25036637]; PKN3 (IntAct/BioGRID) [PMID 25036637]; POLR3A (IntAct) [PMID 25036637]; PPEF2 (IntAct/BioGRID) [PMID 27880917]; PRAME (IntAct) [PMID 25036637]; PRKN (BioGRID) [PMID 35256949]; PRNP (IntAct/BioGRID) [PMID 29791485]; PRPF8 (BioGRID) [PMID 34079125]; PTK2 (BioGRID) [PMID 34079125]; PTPN11 (IntAct) [PMID 35384245]; PTPRF (IntAct/BioGRID) [PMID 27880917]; PXMP2 (BioGRID) [PMID 34079125]; QRICH1 (BioGRID) [PMID 22863883]; RAB25 (BioGRID) [PMID 37232246]; RAB3GAP2 (BioGRID) [PMID 22863883]; RAD54L2 (IntAct) [PMID 25036637]; RADX (IntAct/BioGRID) [PMID 25036637]; RAF1 (IntAct) [PMID 25036637]; RAG1 (IntAct) [PMID 25036637]; RET (IntAct/BioGRID) [PMID 35384245]; RGS11 (IntAct) [PMID 25036637]; RHOG (BioGRID) [PMID 31871319]; RPGR (IntAct/BioGRID) [PMID 26638075].
NUDCD3 interacts with RPUSD3 (BioGRID) [PMID 32877691]; SAMM50 (BioGRID) [PMID 32877691]; SETDB1 (IntAct) [PMID 25036637]; SF3B3 (IntAct/BioGRID) [PMID 25036637]; SIM2 (IntAct) [PMID 25036637]; SKP2 (IntAct) [PMID 25036637]; SLC25A12 (BioGRID) [PMID 32877691]; SNF8 (BioGRID) [PMID 22939629]; SNRNP40 (BioGRID) [PMID 37689310]; SNX4 (BioGRID) [PMID 35831314]; SORT1 (IntAct/BioGRID) [PMID 25036637]; SPOP (BioGRID) [PMID 28805822]; SSBP1 (IntAct/BioGRID) [PMID 25036637]; STIL (BioGRID) [PMID 34079125]; SYMPK (BioGRID) [PMID 29395067]; TDRD9 (IntAct) [PMID 25036637]; TECPR2 (IntAct/BioGRID) [PMID 28514442, 33961781]; TET3 (IntAct) [PMID 25036637]; TFDP3 (IntAct) [PMID 25036637]; TPR (BioGRID) [PMID 35831314]; TRIM17 (IntAct) [PMID 25036637]; TRIM25 (BioGRID) [PMID 29117863]; TRIM56 (BioGRID) [PMID 29395067]; TRIM67 (BioGRID) [PMID 36215168]; TUBA4A (BioGRID) [PMID 34079125].
NUDCD3 interacts with TUBB (BioGRID) [PMID 34079125]; UBE2I (IntAct/BioGRID/HPRD) [PMID 16189514]; UBE4B (BioGRID) [PMID 22863883]; URI1 (IntAct) [PMID 25036637]; USP18 (IntAct) [PMID 25036637]; USP19 (IntAct) [PMID 25036637]; USP49 (IntAct) [PMID 25036637]; VIRMA (BioGRID) [PMID 29507755]; VWA2 (BioGRID) [PMID 33961781]; WDTC1 (BioGRID) [PMID 37689310]; WSB2 (IntAct/BioGRID) [PMID 25036637, 37689310]; ZBED4 (IntAct) [PMID 25036637]; ZNF444 (BioGRID) [PMID 33961781]; ZSWIM7 (IntAct) [PMID 31665741].
NUDCD3 is in a complex with DYNC2H1 (CORUM) [PMID 25205765]; DYNC2I1 (CORUM) [PMID 25205765]; DYNC2I2 (CORUM) [PMID 25205765]; DYNC2LI1 (CORUM) [PMID 25205765]; DYNLL1 (CORUM) [PMID 25205765]; DYNLL2 (CORUM) [PMID 25205765]; DYNLRB1 (CORUM) [PMID 25205765]; DYNLRB2 (CORUM) [PMID 25205765]; DYNLT1 (CORUM) [PMID 25205765]; DYNLT2B (CORUM) [PMID 25205765]; DYNLT3 (CORUM) [PMID 25205765].